Organism: Drosophila melanogaster
Source: Alliance of Genome Resources curated wild-type expression

Genes expressed here (1):
- js (jiangshi): (first instar larval stage, in situ reporter) PMID:35595239

Structure: embryonic/first instar larval cuticle
Cuticle of the late embryo or first instar larva.
Identifier: FBbt:00004984
Parent terms: is a embryonic/larval cuticle
